MARCKSL1 (Homo sapiens): relations recorded in MSigDB transcription factor motif sets

MARCKSL1 has its expression controlled by AHR; ESRRA; FOXF2; FOXO1; FOXO4; GATA4; GTF3A; HIF1A; HNF1A; HNF4A; HSF1; KLF12; LEF1; MAX; MAZ; MYC; NR3C1; PAX4; PITX2; POU2F1; PPARA [PMID 19710929]; PTF1A; SMAD3; SOX9; SP1.
MARCKSL1 has its expression controlled by SP3; SRY; STAT6; TCF3; TFAP2A; TFAP2C; TFDP1; ZEB1; ZIC3.